Gene list: G46665ZP
Species: Homo sapiens
Database: Harmonizome dataset GlyGen Glycosylated Proteins
Link: https://glygen.org/glycan/G46665ZP
Set type: glycan
Association: protein-ligand (chemical) associations curated from protein association studies
Measurement: association by literature curation

Genes (10):
- YIPF3 (Yip1 domain family member 3)
- PTGDS (prostaglandin D2 synthase)
- UMOD (uromodulin)
- SERPINA3 (serpin family A member 3)
- KNG1 (kininogen 1)
- CADM1 (cell adhesion molecule 1)
- PLAU (plasminogen activator, urokinase)
- WFDC2 (WAP four-disulfide core domain 2)
- CD59 (CD59 molecule (CD59 blood group))
- PLAT (plasminogen activator, tissue type)
